Organism: Homo sapiens
Source: Human Phenotype Ontology gene annotations

Genes with this phenotype in their diseases (23):
- RAF1 (Raf-1 proto-oncogene, serine/threonine kinase): Large/giant congenital melanocytic nevus (ORPHA:626, occasional)
- PRDM10 (PR/SET domain 10): Birt-Hogg-Dubé syndrome (ORPHA:122, occasional)
- SOX5 (SRY-box transcription factor 5): Large/giant congenital melanocytic nevus (ORPHA:626, occasional)
- HRAS (HRas proto-oncogene, GTPase): large congenital melanocytic nevus (OMIM:137550); Phakomatosis pigmentokeratotica (ORPHA:2874, very rare)
- STK11 (serine/threonine kinase 11): familial melanoma (OMIM:155600)
- CDKN2A (cyclin dependent kinase inhibitor 2A): melanoma and neural system tumor syndrome (OMIM:155755); melanoma, cutaneous malignant, susceptibility to, 2 (OMIM:155601)
- XPC (XPC complex subunit, DNA damage recognition and repair factor): xeroderma pigmentosum group C (OMIM:278720, 2/4)
- BAP1 (BRCA1 associated deubiquitinase 1): BAP1-related tumor predisposition syndrome (OMIM:614327, 5/23)
- BRAF (B-Raf proto-oncogene, serine/threonine kinase): familial melanoma (OMIM:155600); Large/giant congenital melanocytic nevus (ORPHA:626, occasional)
- CXCR4 (C-X-C motif chemokine receptor 4): WHIM syndrome (ORPHA:51636, very rare)
- WRN (WRN RecQ like helicase): Werner syndrome (ORPHA:902, occasional)
- COL17A1 (collagen type XVII alpha 1 chain): Late-onset junctional epidermolysis bullosa (ORPHA:79406)
- OCA2 (OCA2 melanosomal transmembrane protein): Oculocutaneous albinism type 2 (ORPHA:79432, occasional)
- MMP1 (matrix metallopeptidase 1): Autosomal recessive generalized dystrophic epidermolysis bullosa, severe form (ORPHA:79408, occasional)
- CDK4 (cyclin dependent kinase 4): melanoma, cutaneous malignant, susceptibility to, 3 (OMIM:609048)
- FLCN (folliculin): Birt-Hogg-Dubé syndrome (ORPHA:122, occasional)
- NRAS (NRAS proto-oncogene, GTPase): large congenital melanocytic nevus (OMIM:137550); Large/giant congenital melanocytic nevus (ORPHA:626, occasional)
- MITF (melanocyte inducing transcription factor): melanoma, cutaneous malignant, susceptibility to, 8 (OMIM:614456)
- MC1R (melanocortin 1 receptor): Oculocutaneous albinism type 2 (ORPHA:79432, occasional)
- ERCC3 (ERCC excision repair 3, TFIIH core complex helicase subunit): xeroderma pigmentosum group B (OMIM:610651)
- COL7A1 (collagen type VII alpha 1 chain): Autosomal recessive generalized dystrophic epidermolysis bullosa, severe form (ORPHA:79408, occasional); Recessive dystrophic epidermolysis bullosa inversa (ORPHA:79409); Localized dystrophic epidermolysis bullosa, pretibial form (ORPHA:79410); 1 more
- ZEB2 (zinc finger E-box binding homeobox 2): Large/giant congenital melanocytic nevus (ORPHA:626, occasional)
- ALK (ALK receptor tyrosine kinase): Large/giant congenital melanocytic nevus (ORPHA:626, occasional)

Genes in whose patients this phenotype was looked for and not seen (1):
- POLH (DNA polymerase eta): xeroderma pigmentosum variant type (OMIM:278750, 0/10)

Phenotype: Cutaneous melanoma
The presence of a melanoma of the skin.
Identifier: HP:0012056
Parent terms: is a Melanoma; is a Neoplasm of the skin
Child terms with annotated genes: Lentigo maligna melanoma (1); Acral lentiginous melanoma (1)
